Organism: Candida albicans SC5314
Source: Gene Ontology annotations
Aspect: molecular function
Evidence codes: IBA biological aspect of ancestor; IEA electronic annotation

Genes annotated directly (2):
- GPI1: enables, IEA
- SPT14: enables, IBA

GO term: phosphatidylinositol N-acetylglucosaminyltransferase activity
Catalysis of the reaction: UDP-N-acetyl-D-glucosamine + phosphatidylinositol = UDP + N-acetyl-D-glucosaminylphosphatidylinositol.
Identifier: GO:0017176
Parent terms: is a acetylglucosaminyltransferase activity
